CHMP2A (Homo sapiens): relations recorded in MSigDB transcription factor motif sets

CHMP2A has its expression controlled by CREB1; ELK1; ESRRA; HNF1A; NRF1; POU3F2; STAT1.